Organism: Homo sapiens
Source: Harmonizome dataset HMDB Metabolites of Enzymes
Set type: metabolite
Association: protein-metabolite associations by manual literature curation
Measurement: association by literature curation

Genes (15):
OXCT1, OXCT2, OGDHL, SUCLG2, MMUT, ALAS2, ALAS1, OGDH, ACAA1, DLD, SUCLG1, SUCLA2, HADHB, DLST, ACAA2

Gene list: Succinyl-CoA
An omega-carboxyacyl-CoA having succinoyl as the S-acyl component. (Chemical Entities of Biological Interest Ontology, CHEBI_15380)
Link: http://www.hmdb.ca/metabolites/HMDB01022
